Neurodegeneration due to 3-hydroxyisobutyryl-CoA hydrolase deficiency
Homo sapiens, Orphanet rare diseases and associated genes

Neurodegeneration due to 3-hydroxyisobutyryl-CoA hydrolase deficiency is characterised by delayed motor development, hypotonia and progressive neurodegeneration. To date, it has been described in four boys. The syndrome is caused by mutations affecting the two alleles of the  HIBCH gene, encoding 3-hydroxyisobutyryl-CoA hydrolase. The mode of transmission has not yet been established.

Identifier: ORPHA:88639
Parent terms: is a Classic organic aciduria; is a Neurometabolic disease; is a Rare syndromic intellectual disability without multiple congenital anomalies/dysmorphic syndrome

Associated genes (1):
- HIBCH (3-hydroxyisobutyryl-CoA hydrolase): disease-causing germline mutation(s), PMID:17160907 PMID:24299452
